Transcription factor: TCF7 (transcription factor 7)
Species: Homo sapiens
Database: ChEA3 tissue library, lung
Content: genes co-expressed with the factor in samples of this tissue

Co-expressed genes (300):
ACAP1 IL2RG BTG1 P2RY8 S1PR4 DEF6 FYN GATA3 ITGB7 LTB IL16 P2RY10 IRF4 RCSD1 INPP5D CCR7 CD7 IL2RB IKZF1 CXCR4 IL23R LSP1 IL21R TRBC1 ARHGAP9
SNX20 ID2 RASSF5 CD96 TRGV9 PIM2 RASAL3 CYFIP2 FGD3 SYTL3 SH2D2A RP11-705C15.2 CD247 TNFRSF4 TXK STAT4 SKAP1 IGFLR1 RHOH LY9 FNBP1 RAC2 CREM XCL2 ITK
GFI1 GIMAP1 PTPN22 TRGC1 MOB3A LPXN NLRC3 SAMD3 FCMR TNFRSF18 LIMD2 XCL1 IL18R1 CD53 MATK TBC1D10C MAP4K1 TRAF3IP3 KLRB1 PIK3IP1 PTPN7 CDC42SE2 GNG2 CYTIP GPR18
PNRC1 UBASH3A GIMAP1-GIMAP5 ZAP70 CCR4 CD69 RASGRP1 RGS14 SCML4 HLA-B IL10RA KMT2E ARHGAP25 TAP1 CXorf65 CLEC2B CCR6 PLAC8 ICOS PRKCQ APOBEC3G CLEC2D RASSF1 GPR65 SARAF
SASH3 PRKCH LCK BACH2 BCL11B SELPLG IFITM1 IL7R ARHGAP45 SOCS1 ICAM3 PSTPIP1 MBP RNF166 RP11-61L23.2 SATB1 PTPRC TRAJ44 NHERF1 ITGA4 PIM1 LEPROTL1 TSC22D3 RP11-75L1.2 PLEKHF1
DUSP2 IL27RA CD48 ARID5A KLRK1 RORA CAMK4 ISG20 TERF2IP SIDT1 PIK3CD TRAT1 TBX21 BMAL1 MEI1 IL32 ZNF831 CDC14A SNAI3 TOMM20P2 PTPRCAP IL9R CD5 TNFRSF25 ARHGAP15
GYPC ANKRD44 IL2RA PYHIN1 HLA-A PTGER2 GPR183 CRLF3 SH2D1A GIMAP7 STK10 CTSW TRGV7 TRBC2 FXYD7 IGHV1OR15-1 RP11-294C11.4 HERPUD2 ALDOC JAK3 STK17A RUNX3 TNFSF11 DDIT4 RP11-572P18.1
SERPINB9 EOMES SIGLEC17P ZFP36L2 RNF125 DENND1C ADGRE5 C16orf54 TMC8 APBB1IP SLA GMFG NCR3 HLA-C NFATC2 GZMM ORAI1 C9orf78 ZC3HAV1 TNFSF8 MAT2B LEF1 MFNG SLAMF1 WNT1
AC013264.1 PITPNC1 TNFSF14 AOAH SP140 LIME1 TOX2 TREX1 GPR68 PTPN4 GIMAP2 CD37 IPCEF1 SEPTIN1 TRAJ45 ARHGEF3 HCST KLRG1 NSMCE3 HSH2D RP11-217O12.1 CYLD MYO1G RP11-23J18.1 PTGDR
TBCC LTA PDE3B CORO1A PPP3CC TNFAIP8 DENND2D PVRIG TRAC ARHGDIB CMTM3 TMIGD2 IKZF3 KLRC1 ITM2A TOX TRGC2 SMAP2 EVI2A CD200R1 CD28 RP4-742C19.12 PPP1R16B APBA3 ADAM8
GPR174 PARP8 LCP1 ARL4C GNLY CORO7 CD3E STK4 HCLS1 ITGAL PRKX APOBEC3D AL078584.1 ATP5F1EP2 GIMAP4 IL4I1 KLF12 TRDC STAT5A CIDEB ADGRG5 CHIC2 CD300A CD2 HAPLN3
TAGAP GVINP1 PTGER4 RP4-583P15.14 LYSMD2 NFKB1 FCRL3 FES TMEM229B BTN3A2 ARRDC5 SELENOK GPR171 SELL PPP2R5C CRTAM GABPB1 TSEN54 NKG7 SPINK2 LCP2 JAML JAKMIP1 LDLRAD4 CD79B
